Structure: adult clypeo-labral anlage
Species: Drosophila melanogaster
Database: Alliance of Genome Resources curated wild-type expression
Description: A(n) anlage that develops into some clypeo-labral disc primordium. It develops from some clypeo-labral primordium.
Identifier: FBbt:00004203
Parent terms: is a developing embryonic structure; is a anlage; is a anterior ectoderm derivative; part of late extended germ band embryo

Genes expressed here (1):
- croc (crocodile): (embryonic stage 11, RNA in situ); (embryonic stage 12, RNA in situ)
